CD19 (Homo sapiens): relations recorded in curated interaction databases

CD19 interacts with ABL1 (HPRD) [PMID 11120811]; ANKRD16 (BioGRID) [PMID 33961781]; ARID3A (IntAct) [PMID 19214191]; B3GNT3 (IntAct/BioGRID) [PMID 26186194, 28514442, 33961781]; BTK (IntAct/HPRD) [PMID 10201980, 12023340, 19214191]; CBL (HPRD) [PMID 9178909]; CD22 (BioGRID/HPRD) [PMID 9120258]; CD79A (BioGRID/HPRD) [PMID 9120258]; CD79B (BioGRID/HPRD) [PMID 9120258]; CD81 (BioGRID/HPRD) [PMID 1383329, 7636191, 7690834, 9597125, 9804823, 14688345]; CD82 (IntAct/BioGRID/HPRD) [PMID 7636191, 9804823, 25241761]; CD9 (IntAct/BioGRID/HPRD) [PMID 9804823, 23289620]; CR2 (BioGRID/HPRD) [PMID 1383329, 1702139, 7690834, 9804823, 14688345]; ECT2 (BioGRID) [PMID 22990118]; FYN (HPRD) [PMID 7589101]; GRB2 (BioGRID/HPRD) [PMID 10706702, 15187135]; IFITM1 (BioGRID/HPRD) [PMID 1383329]; IGHD (IntAct) [PMID 24963139]; IGHM (IntAct) [PMID 19155498, 19214191, 24963139]; IGSF8 (IntAct/BioGRID) [PMID 28514442, 33961781]; LYN (BioGRID/HPRD) [PMID 7589101, 11809733, 15148289, 15187135]; MAPK1 (HPRD) [PMID 10706702]; MINDY3 (IntAct/BioGRID) [PMID 26186194, 28514442, 33961781]; MYZAP (BioGRID) [PMID 26186194, 28514442, 33961781]; PIK3R1 (IntAct/BioGRID/HPRD) [PMID 7528218, 7684160, 7690834, 15187135].
CD19 interacts with PIK3R3 (IntAct) [PMID 8647200]; PLCG2 (BioGRID/HPRD) [PMID 10706702, 15187135]; POLR2M (IntAct/BioGRID) [PMID 26186194, 28514442, 33961781]; SOS1 (HPRD) [PMID 10706702]; SYK (BioGRID/HPRD) [PMID 9120258]; VAV1 (BioGRID/HPRD) [PMID 7528218, 10358152, 10706702, 15187135, 16289966]; VAV2 (BioGRID/HPRD) [PMID 11080163].
CD19 is in a complex with CR2 (CORUM) [PMID 1702139]; PIK3R1 (CORUM) [PMID 7528218]; VAV1 (CORUM) [PMID 7528218].